Disease: Christianson syndrome
Species: Mus musculus
Database: Rat Genome Database disease ontology annotations
Description: A syndromic X-linked intellectual disability characterized by microcephaly, impaired ocular movements, progressive severe global developmental delay, developmental regression, hypotonia, abnormal movements, and early-onset seizures of variable types that has material basis in mutation in hemizygous mutation in the SLC9A6 gene on chromosome Xq26.
Identifier: DOID:0060825
Synonyms: Angelman syndrome-like; Christianson type of X-linked syndromic intellectual developmental disorder; Mental Retardation, Microcephaly, Epilepsy, and Ataxia Syndrome; MRXSCH; syndromic X-linked intellectual developmental disorder, Christianson type; syndromic X-linked mental retardation, Christianson type
Parent terms: is a syndromic X-linked intellectual disability; is a X-linked dominant disease; is a microcephaly; is a ocular motility disease; is a epilepsy; is a Ataxia
Evidence codes: IAGP association of genotype and phenotype; ISO sequence orthology

Genes annotated directly (9):
- Cdkl5 (cyclin dependent kinase like 5): ISO from ClinVar PMID:15492925; ISO from ClinVar PMID:15499549
- Hivep2 (human immunodeficiency virus type I enhancer binding protein 2): ISO from ClinVar PMID:25741868
- Kif1a (kinesin family member 1A): ISO from ClinVar PMID:25741868
- Las1l (LAS1-like (S. cerevisiae)): ISO from ClinVar PMID:25741868
- Rmnd1 (required for meiotic nuclear division 1 homolog): ISO from ClinVar PMID:25741868
- Satb2 (special AT-rich sequence binding protein 2): ISO from ClinVar PMID:25741868
- Slc9a6 (solute carrier family 9 (sodium/hydrogen exchanger), member 6): IAGP from MouseDO; ISO from CTD; ISO from OMIM; 2 more
- Smarce1 (SWI/SNF related BAF chromatin remodeling complex subunit E1): ISO from ClinVar PMID:25741868
- Sptan1 (spectrin alpha, non-erythrocytic 1): ISO from ClinVar PMID:25741868
